Organism: Homo sapiens
Source: DSigDB
Evidence: text mining of abstracts

Genes named with it (4):
- DECR1 (2,4-dienoyl-CoA reductase 1): PMID 25020324, 20053956, 20606112, 19968586, 21597236, 20512454
- CYBB (cytochrome b-245 beta chain): PMID 24285500, 24285500, 20053956, 20606112, 23467324
- XDH (xanthine dehydrogenase): PMID 21612743, 24400158, 24430612, 20881613, 21224483, 19828843
- INS (insulin): PMID 24591375, 24591375, 21224483, 23873481, 24152157

Compound: Oxypurinol
